GO term: cartilage development
Species: Xenopus laevis
Database: Gene Ontology annotations
Description: The process whose specific outcome is the progression of a cartilage element over time, from its formation to the mature structure. Cartilage elements are skeletal elements that consist of connective tissue dominated by extracellular matrix containing collagen type II and large amounts of proteoglycan, particularly chondroitin sulfate.
Identifier: GO:0051216
Synonyms: cartilage biogenesis; cartilage biosynthesis; cartilage element development; cartilage formation; cartilage organ development; chondrogenesis
Parent terms: is a animal organ development; part of skeletal system development; part of connective tissue development
Child terms with annotated genes: cartilage condensation (1); chondrocyte differentiation (9); cartilage development involved in endochondral bone morphogenesis (1)
Aspect: biological process
Evidence codes: IEA electronic annotation; ISS sequence or structural similarity

Genes annotated directly (3):
- sox9.L (SRY-box 9 L homeolog): acts upstream of or within, ISS
- sox9.S (SRY-box 9 S homeolog): acts upstream of or within, ISS
- creb3l2.L (cAMP responsive element binding protein 3-like 2 L homeolog): acts upstream of or within, ISS

Genes annotated directly: acts upstream of or within, IEA (12):
sulf2.L, sulf1.S, nog2.L, sulf1.L, nog4.L, snorc.S, sulf2.S, ddrgk1.L, nog.S, nog2.S, nog.L, nog4.S

Further genes annotated to more specific terms (3):
ctnnb1.L mustn1.L fgf9.S
